Organism: Homo sapiens
Source: Harmonizome dataset HMDB Metabolites of Enzymes
Set type: metabolite
Association: protein-metabolite associations by manual literature curation
Measurement: association by literature curation

Genes (34):
- PNLIPRP1 (pancreatic lipase related protein 1)
- CD36 (CD36 molecule (CD36 blood group))
- DGAT2 (diacylglycerol O-acyltransferase 2)
- P4HB (prolyl 4-hydroxylase subunit beta)
- PNLIP (pancreatic lipase)
- CPT1A (carnitine palmitoyltransferase 1A)
- APOA5 (apolipoprotein A5)
- MOGAT1 (monoacylglycerol O-acyltransferase 1)
- MTTP (microsomal triglyceride transfer protein)
- MOGAT3 (monoacylglycerol O-acyltransferase 3)
- APOA1 (apolipoprotein A1)
- PNPLA4 (patatin like domain 4, phospholipase and triacylglycerol lipase)
- MGLL (monoglyceride lipase)
- LIPA (lipase A, lysosomal acid type)
- CPT2 (carnitine palmitoyltransferase 2)
- CETP (cholesteryl ester transfer protein)
- APOE (apolipoprotein E)
- LIPF (lipase F, gastric type)
- PLB1 (phospholipase B1)
- PNPLA3 (patatin like domain 3, 1-acylglycerol-3-phosphate O-acyltransferase)
- LIPG (lipase G, endothelial type)
- PNLIPRP2 (pancreatic lipase related protein 2 (gene/pseudogene))
- CES1 (carboxylesterase 1)
- LIPC (lipase C, hepatic type)
- CPT1B (carnitine palmitoyltransferase 1B)
- APOB (apolipoprotein B)
- MOGAT2 (monoacylglycerol O-acyltransferase 2)
- LIPE (lipase E, hormone sensitive type)
- DGAT1 (diacylglycerol O-acyltransferase 1)
- CEL (carboxyl ester lipase)
- SLC27A1 (solute carrier family 27 member 1)
- APOC3 (apolipoprotein C3)
- LPL (lipoprotein lipase)
- APOA4 (apolipoprotein A4)

Set: TG(20:2n6/22:4(7Z,10Z,13Z,16Z)/20:2n6)
Link: http://www.hmdb.ca/metabolites/HMDB53537
